Organism: Drosophila melanogaster
Source: Gene Ontology annotations
Aspect: biological process
Evidence codes: IEA electronic annotation; TAS traceable author statement

Genes annotated directly (3):
- awd (abnormal wing discs): involved in, TAS PMID:7669763; IEA
- nmdyn-D6 (nmdyn-D6): involved in, IEA
- nmdyn-D7 (nmdyn-D7): involved in, IEA

GO term: UTP biosynthetic process
The chemical reactions and pathways resulting in the formation of UTP, uridine (5'-)triphosphate.
Identifier: GO:0006228
Synonyms: UTP anabolism; UTP biosynthesis; UTP formation; UTP synthesis
Parent terms: is a nucleoside triphosphate biosynthetic process; is a pyrimidine ribonucleoside triphosphate biosynthetic process; is a pyrimidine ribonucleotide biosynthetic process; is a UTP metabolic process
